decreased CD4-positive NK T cell number
Mus musculus, Mouse Genome Informatics, Mammalian Phenotype annotations of single-gene genotypes

reduction in the number of CD4-positive NK T cells

Identifier: MP:0013519
Synonyms: reduced CD4-positive NK T cell number
Parent terms: is a decreased NK T cell number; is a abnormal CD4-positive NK T cell number
Child terms with annotated genes: decreased memory-marker CD4-positive NK T cell number (11)

Genes whose perturbation gives this phenotype (9):
- Pdia6 (protein disulfide isomerase associated 6): Pdia6<tm1b(EUCOMM)Hmgu>/Pdia6<+>
- Prss54 (serine protease 54): Prss54<em1(IMPC)Ccpcz>/Prss54<em1(IMPC)Ccpcz>
- Cd38 (CD38 antigen): Cd38<em1(IMPC)Ccpcz>/Cd38<em1(IMPC)Ccpcz>
- Ppp3cb (protein phosphatase 3, catalytic subunit, beta isoform): Ppp3cb<em1(IMPC)Ccpcz>/Ppp3cb<em1(IMPC)Ccpcz>
- Cog6 (component of oligomeric golgi complex 6): Cog6<tm1a(EUCOMM)Wtsi>/Cog6<tm1a(EUCOMM)Wtsi>
- Gmds (GDP-mannose 4, 6-dehydratase): Gmds<tm1a(KOMP)Wtsi>/Gmds<tm1a(KOMP)Wtsi>
- Gpr83 (G protein-coupled receptor 83): Gpr83<em1(IMPC)Ccpcz>/Gpr83<em1(IMPC)Ccpcz>
- Sik3 (SIK family kinase 3): Sik3<tm1a(EUCOMM)Hmgu>/Sik3<tm1a(EUCOMM)Hmgu>
- Clpp (caseinolytic mitochondrial matrix peptidase proteolytic subunit): Clpp<tm1a(EUCOMM)Wtsi>/Clpp<tm1a(EUCOMM)Wtsi>

Further genes annotated to more specific terms (3):
Tmem150b Ubd Arhgef1
